# marijuana abuse; psychoses, substance-induced

Organism: Homo sapiens
Source: Harmonizome dataset GAD Gene-Disease Associations
Set type: disease
Association: gene-disease associations curated from genetic association studies
Measurement: genetic association by data aggregation from genome-wide association and other genetic association studies

disease cluster belonging to disease group chemdependency (Genetic Association Database)

Genes (45):
- ADRA2C (adrenoceptor alpha 2C)
- AKT1 (AKT serine/threonine kinase 1)
- ANKK1 (ankyrin repeat and kinase domain containing 1)
- BDNF (brain derived neurotrophic factor)
- CHRM3 (cholinergic receptor muscarinic 3)
- CHST1 (carbohydrate sulfotransferase 1)
- CHST2 (carbohydrate sulfotransferase 2)
- CNR1 (cannabinoid receptor 1)
- COMT (catechol-O-methyltransferase)
- DAOA (D-amino acid oxidase activator)
- DISC1 (DISC1 scaffold protein)
- DNMT3B (DNA methyltransferase 3 beta)
- DRD1 (dopamine receptor D1)
- DRD2 (dopamine receptor D2)
- DRD3 (dopamine receptor D3)
- DTNBP1 (dystrobrevin binding protein 1)
- EHMT1 (euchromatic histone lysine methyltransferase 1)
- EHMT2 (euchromatic histone lysine methyltransferase 2)
- FGF2 (fibroblast growth factor 2)
- FGFR1 (fibroblast growth factor receptor 1)
- FKBP5 (FKBP prolyl isomerase 5)
- GABRA6 (gamma-aminobutyric acid type A receptor subunit alpha6)
- GAD1 (glutamate decarboxylase 1)
- GPM6A (glycoprotein M6A)
- GRM3 (glutamate metabotropic receptor 3)
- HTR2A (5-hydroxytryptamine receptor 2A)
- LRRTM1 (leucine rich repeat transmembrane neuronal 1)
- MTHFR (methylenetetrahydrofolate reductase)
- MTR (5-methyltetrahydrofolate-homocysteine methyltransferase)
- MTRR (5-methyltetrahydrofolate-homocysteine methyltransferase reductase)
- NOS1 (nitric oxide synthase 1)
- NPY (neuropeptide Y)
- NQO1 (NAD(P)H quinone dehydrogenase 1)
- NRG1 (neuregulin 1)
- P2RX7 (purinergic receptor P2X 7)
- PIP4K2A (phosphatidylinositol-5-phosphate 4-kinase type 2 alpha)
- PPP1R1B (protein phosphatase 1 regulatory inhibitor subunit 1B)
- PRDM2 (PR/SET domain 2)
- PRODH (proline dehydrogenase 1)
- RGS2 (regulator of G protein signaling 2)
- RGS4 (regulator of G protein signaling 4)
- ROBO1 (roundabout guidance receptor 1)
- SLC18A2 (solute carrier family 18 member A2)
- SLC6A3 (solute carrier family 6 member 3)
- TBX1 (T-box transcription factor 1)
